# very long chain acyl-CoA dehydrogenase deficiency

Organism: Drosophila melanogaster
Source: Alliance of Genome Resources disease annotations
Evidence codes: IEA electronic annotation

A lipid metabolism disorder that is characterized by deficiency of the enzyme very long chain acyl-CoA dehydrogenase that results in the inability to convert very long chain fatty acids.

Associated genes (1):
- Acadvl (Acyl-CoA dehydrogenase very long chain): implicated via orthology, IEA based on ACADVL (Hsa), Acadvl (Mmu)

Identifier: DOID:0080155
Synonyms: ACADVL; ACADVLD; ACADVL-RELATED DISORDER; deficiency of very long-chain Acyl-CoA dehydrogenase; very long-chain Acyl Coenzyme A dehydrogenase deficiency; VLCAD-C
Parent terms: is a muscular disease; is a lipid metabolism disorder; is a mitochondrial metabolism disease
